Organism: Homo sapiens
Source: miEAA, NPInter mature

microRNAs (41):
hsa-miR-106a-3p, hsa-miR-106b-3p, hsa-miR-10a-3p, hsa-miR-10b-3p, hsa-miR-125a-3p, hsa-miR-125b-5p, hsa-miR-129-2-3p, hsa-miR-129-5p, hsa-miR-1306-3p, hsa-miR-149-3p, hsa-miR-15b-5p, hsa-miR-16-1-3p, hsa-miR-195-3p, hsa-miR-199a-5p, hsa-miR-199b-5p, hsa-miR-20b-3p, hsa-miR-214-5p, hsa-miR-296-3p, hsa-miR-29a-5p, hsa-miR-29b-2-5p, hsa-miR-30d-3p, hsa-miR-3184-3p, hsa-miR-326, hsa-miR-330-3p, hsa-miR-331-3p,
hsa-miR-335-3p, hsa-miR-338-3p, hsa-miR-379-3p, hsa-miR-423-5p, hsa-miR-424-5p, hsa-miR-4319, hsa-miR-486-3p, hsa-miR-491-3p, hsa-miR-497-3p, hsa-miR-519d-3p, hsa-miR-526b-3p, hsa-miR-532-3p, hsa-miR-542-3p, hsa-miR-551a, hsa-miR-551b-5p, hsa-miR-93-3p

microRNA set: CARS2
